# autosomal recessive osteopetrosis 3

Organism: Homo sapiens
Source: GenCC gene-disease validity submissions

Genes (1):
- CA2 (carbonic anhydrase 2): definitive (autosomal recessive, ClinGen) PMID:1542674 PMID:1928091; strong (autosomal recessive, Genomics England PanelApp); strong (autosomal recessive, Labcorp Genetics (formerly Invitae)) PMID:251064 PMID:251400; supportive (autosomal recessive, Orphanet); 1 more

Identifier: MONDO:0009818
